Organism: Mus musculus
Source: Rat Genome Database disease ontology annotations
Evidence codes: IAGP association of genotype and phenotype

Genes annotated directly (1):
- Qprt (quinolinate phosphoribosyltransferase): IAGP from MouseDO

Disease: pellagra
A nutritional deficiency disease that is characterized by deficiency of niacin (vitamin B3), has symptom gastrointestinal disturbance, anorexia, diarrhea, dementia, hallucinations, depression, psychosis, and/or non-specific skin changes, and has material basis in deficiency of niacin, often from inadequate diet, malabsorption, or medication side effects.
Identifier: DOID:8457
Synonyms: niacin deficiency; niacin-tryptophan deficiency; Pellagras
Parent terms: is a Vitamin B Deficiency
